microRNA set: GTPBP10
Species: Homo sapiens
Database: miEAA, NPInter mature

microRNAs (50):
hsa-miR-224-5p, hsa-miR-145-3p, hsa-miR-190b-5p, hsa-miR-4263, hsa-miR-320c, hsa-miR-338-3p, hsa-miR-26a-2-3p, hsa-miR-128-3p, hsa-miR-3148, hsa-miR-299-3p, hsa-miR-590-3p, hsa-miR-382-5p, hsa-miR-5195-3p, hsa-miR-181a-3p, hsa-miR-181d-5p, hsa-miR-4429, hsa-miR-511-5p, hsa-miR-452-3p, hsa-miR-139-3p, hsa-miR-21-3p, hsa-miR-7-2-3p, hsa-miR-486-3p, hsa-miR-374a-3p, hsa-miR-326, hsa-miR-3118,
hsa-miR-190a-5p, hsa-miR-4282, hsa-miR-4279, hsa-miR-4310, hsa-miR-3121-3p, hsa-miR-302c-3p, hsa-miR-544a, hsa-miR-7-1-3p, hsa-miR-26a-1-3p, hsa-miR-488-3p, hsa-miR-212-3p, hsa-miR-107, hsa-miR-323b-3p, hsa-miR-320d, hsa-miR-148b-3p, hsa-miR-181b-5p, hsa-miR-181c-3p, hsa-miR-330-3p, hsa-miR-582-3p, hsa-miR-320b, hsa-miR-4262, hsa-miR-103a-2-5p, hsa-miR-331-3p, hsa-miR-491-3p, hsa-miR-217-5p
